Mitophagy - animal
Rattus norvegicus, miEAA, KEGG mature

microRNAs (22):
rno-miR-29a-3p, rno-miR-145-5p, rno-miR-30e-5p, rno-miR-7b, rno-miR-350, rno-miR-34a-5p, rno-miR-93-5p, rno-miR-212-3p, rno-miR-132-3p, rno-miR-96-5p, rno-miR-206-3p, rno-let-7a-5p, rno-miR-182, rno-miR-21-5p, rno-miR-7a-5p, rno-miR-181a-5p, rno-miR-30b-5p, rno-miR-30a-5p, rno-miR-378a-3p, rno-miR-433-3p, rno-miR-98-5p, rno-miR-30c-5p
